Compound: levomilnacipran
Species: Homo sapiens
Database: Probes & Drugs

Targets (10):
- GRIN1 (glutamate ionotropic receptor NMDA type subunit 1): biochemical pActivity 5.2
- GRIN2A (glutamate ionotropic receptor NMDA type subunit 2A): biochemical pActivity 5.2
- GRIN2B (glutamate ionotropic receptor NMDA type subunit 2B): biochemical pActivity 5.2
- GRIN2C (glutamate ionotropic receptor NMDA type subunit 2C): biochemical pActivity 5.2
- GRIN2D (glutamate ionotropic receptor NMDA type subunit 2D): biochemical pActivity 5.2
- GRIN3A (glutamate ionotropic receptor NMDA type subunit 3A): biochemical pActivity 5.2
- GRIN3B (glutamate ionotropic receptor NMDA type subunit 3B): biochemical pActivity 5.2
- SLC6A2 (solute carrier family 6 member 2): inhibitor; biochemical pActivity 7.4; cellular pActivity 7.4
- SLC6A3 (solute carrier family 6 member 3): inhibitor; biochemical pActivity 5.49; cellular pActivity 5.5
- SLC6A4 (solute carrier family 6 member 4): inhibitor; biochemical pActivity 6.49; cellular pActivity 6.5; drug target
